# transforming growth factor beta receptor activity

Organism: Homo sapiens
Source: Gene Ontology annotations
Aspect: molecular function
Evidence codes: IBA biological aspect of ancestor; IC inferred by curator; IDA direct assay; IEA electronic annotation; IMP mutant phenotype; NAS non-traceable author statement

Combining with a transforming growth factor beta (TGFbeta) and transmitting the signal from one side of the membrane to the other to initiate a change in cell activity by catalysis of the reaction: ATP protein serine = ADP + protein serine phosphate, and ATP + protein threonine = ADP + protein threonine phosphate.

Genes annotated directly (9):
- ACVRL1 (activin A receptor like type 1): enables, IDA PMID:8242742
- AMHR2 (anti-Mullerian hormone receptor type 2): enables, IBA
- BMPR2 (bone morphogenetic protein receptor type 2): enables, IBA
- LTBP1 (latent transforming growth factor beta binding protein 1): enables, NAS PMID:8537398
- LTBP4 (latent transforming growth factor beta binding protein 4): enables, NAS PMID:9660815
- TGFBR1 (transforming growth factor beta receptor 1): contributes to, IMP PMID:1333888 | enables, IDA PMID:12015308; IDA PMID:12065756; IC PMID:1326540; IDA PMID:14633705; 2 more
- TGFBR2 (transforming growth factor beta receptor 2): enables, IDA PMID:12015308; IC PMID:1326540; IMP PMID:1333888; IDA PMID:18453574; 4 more
- TGFBR3 (transforming growth factor beta receptor 3): enables, IDA PMID:12958365; IBA; IEA
- TGFBR3L (transforming growth factor beta receptor 3 like): enables, IBA

Further genes annotated to more specific terms (3):
- ACVR1 (activin A receptor type 1)
- BMPR1B (bone morphogenetic protein receptor type 1B)
- BMPR1A (bone morphogenetic protein receptor type 1A)

Identifier: GO:0005024
Synonyms: TGF-beta receptor activity; TGFbeta receptor activity; TGFbeta-activated receptor activity; TGFbetaR; transforming growth factor beta-activated receptor activity
Parent terms: is a transmembrane receptor protein serine/threonine kinase activity
Child terms with annotated genes: transforming growth factor beta receptor activity, type I (5); transforming growth factor beta receptor activity, type II (2); transforming growth factor beta receptor activity, type III (1)
